Regulator (lncRNA or gene): LINC01134 (long independently transcribed non-coding RNA 1134)
Species: Homo sapiens
Database: LncTarD

Positively regulated targets (1):
- IGF2BP1 (insulin like growth factor 2 mRNA binding protein 1): Hepatocellular carcinoma, ceRNA(miR-324-5p), cell metastasis(+);cell proliferation(+);cell migration(+);epithelial to mesenchymal transition(+); PMID 32272940
